Organism: Homo sapiens
Source: Enrichr library COMPARTMENTS Curated 2025
Set type: proteins located in a subcellular compartment
Resource: https://compartments.jensenlab.org/Search

Genes (17):
ADAM8 CHGA CRHBP KIF1A MYRIP NPY PDYN SLC6A5 SLC6A9 SPX SYT1 SYT2 SYT4 SYT5 SYT8 SYT9 VPS13A

Set: DENSE CORE GRANULE
